# acetoacetic acid

Organism: Homo sapiens
Source: DSigDB
Evidence: text mining of abstracts

Genes named with it (85):
- ABCA1 (ATP binding cassette subfamily A member 1): PMID 22219646, 20414191, 22591774, 21771752, 20484867, 21697181
- ABCC2 (ATP binding cassette subfamily C member 2): PMID 21415249, 21415249, 23278697, 21341280, 22027652, 20080116
- ACKR5 (atypical chemokine receptor 5): PMID 20647254, 21540444, 23319318, 22776897, 24103126, 24103126
- AGT (angiotensinogen): PMID 21861055, 24571453, 20486275, 20486275, 23067376, 20810609
- AKR1B1 (aldo-keto reductase family 1 member B): PMID 24604499, 24076145, 22445695, 20054534, 23674152, 22177827
- ALB (albumin): PMID 22249028, 21354901, 23499665, 20335512, 23770025, 20186387
- ATP8A2 (ATPase phospholipid transporting 8A2): PMID 22751004, 20501666, 21443947, 22634308, 21856905, 23478830
- AURKB (aurora kinase B): PMID 20969948, 21904430, 23357312, 21771771, 21143604, 20562516
- BCL2 (BCL2 apoptosis regulator): PMID 25016645, 20609361, 22178939, 21899552, 21737643, 23357312
- CASP3 (caspase 3): PMID 22876687, 21796550, 25016645, 23745985, 22864352, 20609361
- CASP9 (caspase 9): PMID 22178939, 22393956, 24244811, 22344475, 21424253, 24365254
- CBL (Cbl proto-oncogene): PMID 22984686, 24361452, 22591774, 19552975, 19552975, 21765445
- CD4 (CD4 molecule): PMID 21292990, 21681605, 22410068, 22069283, 23786370, 24091694
- CD55 (CD55 molecule (Cromer blood group)): PMID 24190282, 20738803, 21117404, 23721886, 23721886, 23525247
- CD86 (CD86 molecule): PMID 23731896, 20499643, 22199280, 21145853, 20711262
- CD8A (CD8 subunit alpha): PMID 21085108, 21681605, 22410068, 20134394, 23786370, 24091694
- CDT1 (chromatin licensing and DNA replication factor 1): PMID 20350534, 20350534, 23278697, 23278697, 23278697, 20386083
- CYBB (cytochrome b-245 beta chain): PMID 23851285, 20177149, 22198504, 21673968, 22261918, 21773684
- CYCS (cytochrome c, somatic): PMID 22511839, 21898396, 20698744, 20818804, 21871920, 22002093
- CYP2C8 (cytochrome P450 family 2 subfamily C member 8): PMID 22244987, 22244987, 22244987, 20171976, 20171976, 24287576
- DDR2 (discoidin domain receptor tyrosine kinase 2): PMID 21624059, 22742591, 24114661, 23379699, 24710790, 24287576
- DECR1 (2,4-dienoyl-CoA reductase 1): PMID 20363886, 22508061, 21806496, 20818804, 21911753, 21673371
- DNMT1 (DNA methyltransferase 1): PMID 23123200, 21314640, 21145853, 24103126, 19172618
- DNTT (DNA nucleotidylexotransferase): PMID 24528647, 23745985, 23171604, 24885710, 23728448, 23686346
- DUOX2 (dual oxidase 2): PMID 24224404, 21138653, 21138653, 24166750, 22874065, 22874065
- EPHB2 (EPH receptor B2): PMID 24210276, 22198504, 21265612, 22992730, 22842735, 22359468
- F9 (coagulation factor IX): PMID 21683791, 21871560, 23640483, 23782902, 22881838
- FAM20C (FAM20C golgi associated secretory pathway kinase): PMID 20384801, 23335848, 19834037, 20347921, 24492497, 19959636
- FOXP3 (forkhead box P3): PMID 21239962, 21314640, 21859687, 20491793, 20113470, 20113470
- GLI2 (GLI family zinc finger 2): PMID 23287046, 23210443, 22558404, 22940790, 23890538, 21540444
- GPX1 (glutathione peroxidase 1): PMID 24928367, 23566816, 24414485, 23991100, 21913810, 21424830
- H2AX (H2A.X variant histone): PMID 22703531, 22219631, 22729468, 22067284, 21489822, 24244811
- HBB (hemoglobin subunit beta): PMID 20091670, 24722418, 22186181, 20181859, 21039566, 22177827
- HMGCL (3-hydroxy-3-methylglutaryl-CoA lyase): PMID 22865860, 21514269, 21514269, 24292050, 24706027, 22642684
- HMOX1 (heme oxygenase 1): PMID 22940790, 22940790, 22160325, 24925877, 24925877, 20226179
- HSPA5 (heat shock protein family A (Hsp70) member 5): PMID 22281495, 21108938, 20807545, 24642932, 21151603, 21190589
- ICAM1 (intercellular adhesion molecule 1): PMID 20570633, 20499643, 21540444, 21540444, 21863241, 21673371
- IDE (insulin degrading enzyme): PMID 23770025, 21765445, 22471246, 23050041, 23050041
- IFNA1 (interferon alpha 1): PMID 24935196, 22230582, 22036898, 23756941, 21314640
- IFNG (interferon gamma): PMID 19965687, 24935196, 19890093, 20070824, 20373996, 21105040
- IL10 (interleukin 10): PMID 20070824, 23940349, 22882409, 22404727, 21105040, 22955317
- IL13 (interleukin 13): PMID 22882409, 22955317, 24010813, 21624620, 23907072, 21029770
- IL2 (interleukin 2): PMID 22487390, 20179355, 23940349, 20373996, 22069283, 23643162
- IL2RA (interleukin 2 receptor subunit alpha): PMID 19890093, 22069283, 24767350, 21105040, 21314640, 20113470
- IL4 (interleukin 4): PMID 22036898, 22882409, 22069283, 23643162, 22404727, 21624620
- IL6 (interleukin 6): PMID 22766769, 21324129, 20955077, 20715520, 24874441, 20730374
- INS (insulin): PMID 21850422, 22634308, 21856905, 24108671, 20460097, 20444635
- ISYNA1 (inositol-3-phosphate synthase 1): PMID 21911464, 24010877, 20176626, 20955077, 20738803, 21856905
- LDHA (lactate dehydrogenase A): PMID 21341804, 22303718, 24928367, 24150496, 20091914, 22786900
- LEP (leptin): PMID 20410199, 22833425, 25058918, 21550230, 21138635
- MAPK3 (mitogen-activated protein kinase 3): PMID 22947217, 19432817, 23328493, 22591774, 20610539, 23379699
- MAPK8 (mitogen-activated protein kinase 8): PMID 21911753, 23728448, 24819198, 23353591, 24971582
- MEOX2 (mesenchyme homeobox 2): PMID 22621248, 20177149, 21871560, 21138653, 24623966, 22214405
- MMP9 (matrix metallopeptidase 9): PMID 21672616, 20879805, 20879805, 22018032, 22507553, 22471246
- MPO (myeloperoxidase): PMID 21362142, 22366377, 20139087, 21609760, 23025893, 23201442
- MSC (musculin): PMID 20570633, 22314040, 23722883, 21356269, 23863680
- NCF2 (neutrophil cytosolic factor 2): PMID 22394624, 24580748, 24596025, 24642932, 23637767
- NDUFA5 (NADH:ubiquinone oxidoreductase subunit A5): PMID 21596602, 23478830, 23201442, 20957679, 21518732, 20085746
- NELFCD (negative elongation factor complex member C/D): PMID 22487390, 22036898, 23940349, 23643162, 20103663, 21314640
- NFKB1 (nuclear factor kappa B subunit 1): PMID 19610043, 19913523, 24716409, 20562516, 20484867
- NFKB2 (nuclear factor kappa B subunit 2): PMID 20947658, 24716409, 24213144, 21142721, 23891616, 22591774
- NOX4 (NADPH oxidase 4): PMID 24224404, 20818804, 20018284, 22261918, 21423291, 22181007
- OPTN (optineurin): PMID 21341804, 21767577, 24044363, 23890538, 21540444, 22776897
- PGP (phosphoglycolate phosphatase): PMID 21518571, 22219631, 23999721, 20499643, 19490186, 22281495
- POLD4 (DNA polymerase delta 4, accessory subunit): PMID 21208554, 21143604, 21497792, 22575822, 20804509, 20484867
- PPARG (peroxisome proliferator activated receptor gamma): PMID 24508653, 21944582, 20331991, 23321237, 24623966, 20816670
- PRDX2 (peroxiredoxin 2): PMID 21666015, 22916248, 22916248, 22214405, 22090786
- PRG4 (proteoglycan 4): PMID 19558220, 19558220, 21356269, 21356269, 22874065
- RAC1 (Rac family small GTPase 1): PMID 21911753, 21773684, 21773684, 23385031, 21138635, 23637767
- REXO1L1P (REXO1 like 1, pseudogene): PMID 21999191, 20198202, 21913810, 22956520, 23586587, 21950696
- RHO (rhodopsin): PMID 21518571, 22786900, 22039248, 22513461, 21447688, 22219646
- RNASEH2A (ribonuclease H2 subunit A): PMID 21143604, 23319318, 22591774, 20804509, 22223348, 22223348
- ROS1 (ROS proto-oncogene 1, receptor tyrosine kinase): PMID 20488689, 23770589, 20384801, 21713099, 23364542, 22068500
- SLC25A20 (solute carrier family 25 member 20): PMID 24266895, 24789366, 21627350, 21427588, 24705155
- SLC7A1 (solute carrier family 7 member 1): PMID 24445455, 23939665, 21142943, 20091670, 23025893, 24886806
- SOD1 (superoxide dismutase 1): PMID 23991100, 22984686, 22956520, 21067130, 22742579, 21514269
- STAT3 (signal transducer and activator of transcription 3): PMID 23094067, 23094067, 23891616, 23051672, 21151603, 24623966
- TAOK1 (TAO kinase 1): PMID 23183190, 21863241, 20947658, 21673371, 23446805, 20562516
- TNF (tumor necrosis factor): PMID 22230582, 23833520, 22508060, 21939657, 24660615, 24660615
- TNFRSF10B (TNF receptor superfamily member 10b): PMID 23063980, 22185222, 22090786, 23536831, 23536831
- TP53 (tumor protein p53): PMID 24659936, 24190282, 19610043, 22178939, 21737643, 24923288
- TRAPPC9 (trafficking protein particle complex subunit 9): PMID 22407926, 20530002, 22314040, 23890538, 21683736
- VCAM1 (vascular cell adhesion molecule 1): PMID 21863241, 19432817, 21673371, 20562516, 20562516, 20484867
- VEGFA (vascular endothelial growth factor A): PMID 23802436, 23094067, 21276205, 21143604, 20879805, 23099493
- WDTC1 (WD and tetratricopeptide repeats 1): PMID 20957679, 23790612, 20632939, 21841031, 20600569, 21787701
